Organism: Homo sapiens
Source: Human Phenotype Ontology gene annotations

Genes with this phenotype in their diseases (1):
- HSD17B10 (hydroxysteroid 17-beta dehydrogenase 10): HSD10 mitochondrial disease (OMIM:300438, 5/5)

Phenotype: Elevated circulating tiglylglycine concentration
Concentration of tiglylglycine in the blood circulation above the upper limit of normal.
Identifier: HP:0034290
Parent terms: is a Abnormal circulating carboxylic acid concentration
